Priapism
Homo sapiens, Enrichr library Rare Diseases AutoRIF Gene Lists

Set type: genes associated with a disease
Resource: https://amp.pharm.mssm.edu/geneshot/

Genes (136):
- ABCC1 (ATP binding cassette subfamily C member 1 (ABCC1 blood group))
- ABL1 (ABL proto-oncogene 1, non-receptor tyrosine kinase)
- ABO (ABO, alpha 1-3-N-acetylgalactosaminyltransferase and alpha 1-3-galactosyltransferase)
- ADA (adenosine deaminase)
- ADAMTS13 (ADAM metallopeptidase with thrombospondin type 1 motif 13)
- ADORA1 (adenosine A1 receptor)
- ADORA2A (adenosine A2a receptor)
- ADORA2B (adenosine A2b receptor)
- ADRB1 (adrenoceptor beta 1)
- ADRB2 (adrenoceptor beta 2)
- AIDA (axin interactor, dorsalization associated)
- ALB (albumin)
- ANG (angiogenin)
- AQP1 (aquaporin 1 (Colton blood group))
- ARNT (aryl hydrocarbon receptor nuclear translocator)
- ASGR1 (asialoglycoprotein receptor 1)
- ASGR2 (asialoglycoprotein receptor 2)
- ATP2B4 (ATPase plasma membrane Ca2+ transporting 4)
- AVIL (advillin)
- BAD (BCL2 associated agonist of cell death)
- BCL2 (BCL2 apoptosis regulator)
- BCR (BCR activator of RhoGEF and GTPase)
- BMAL1 (basic helix-loop-helix ARNT like 1)
- BORA (BORA aurora kinase A activator)
- C3 (complement C3)
- C5 (complement C5)
- C6 (complement C6)
- C7 (complement C7)
- CA2 (carbonic anhydrase 2)
- CASP3 (caspase 3)
- CCL5 (C-C motif chemokine ligand 5)
- CCS (copper chaperone for superoxide dismutase)
- CD28 (CD28 molecule)
- CD34 (CD34 molecule)
- CD36 (CD36 molecule (CD36 blood group))
- CDKN1A (cyclin dependent kinase inhibitor 1A)
- CHAD (chondroadherin)
- CIC (capicua transcriptional repressor)
- COIL (coilin)
- CYBB (cytochrome b-245 beta chain)
- CYP2C9 (cytochrome P450 family 2 subfamily C member 9)
- CYP2D6 (cytochrome P450 family 2 subfamily D member 6 (gene/pseudogene))
- CYP3A4 (cytochrome P450 family 3 subfamily A member 4)
- CYP3A5 (cytochrome P450 family 3 subfamily A member 5)
- ECD (ecdysoneless cell cycle regulator)
- EDNRB (endothelin receptor type B)
- EFS (embryonal Fyn-associated substrate)
- EGF (epidermal growth factor)
- ENDOV (endonuclease V)
- EPO (erythropoietin)
- F13A1 (coagulation factor XIII A chain)
- F2 (coagulation factor II, thrombin)
- FES (FES proto-oncogene, tyrosine kinase)
- FGG (fibrinogen gamma chain)
- FTH1 (ferritin heavy chain 1)
- G6PD (glucose-6-phosphate dehydrogenase)
- GDA (guanine deaminase)
- GLA (galactosidase alpha)
- GPI (glucose-6-phosphate isomerase)
- HBA2 (hemoglobin subunit alpha 2)
- HBB (hemoglobin subunit beta)
- HIF1A (hypoxia inducible factor 1 subunit alpha)
- HMOX1 (heme oxygenase 1)
- HP (haptoglobin)
- ITCH (itchy E3 ubiquitin protein ligase)
- ITGA4 (integrin subunit alpha 4)
- ITGAV (integrin subunit alpha V)
- JUNB (JunB proto-oncogene, AP-1 transcription factor subunit)
- KIN (Kin17 DNA and RNA binding protein)
- KIT (KIT proto-oncogene, receptor tyrosine kinase)
- KL (klotho)
- KLHL27 (kelch like family member 27)
- KRT7 (keratin 7)
- KY (kyphoscoliosis peptidase)
- LOX (lysyl oxidase)
- LOXL1 (lysyl oxidase like 1)
- LOXL2 (lysyl oxidase like 2)
- LOXL4 (lysyl oxidase like 4)
- LSS (lanosterol synthase)
- MAG (myelin associated glycoprotein)
- MAK (male germ cell associated kinase)
- MAL (mal, T cell differentiation protein (MAL blood group))
- MALL (mal, T cell differentiation protein like)
- MARCO (macrophage receptor with collagenous structure)
- MARS1 (methionyl-tRNA synthetase 1)
- MPG (N-methylpurine DNA glycosylase)
- MRC1 (mannose receptor C-type 1)
- MSC (musculin)
- MSN (moesin)
- MTHFR (methylenetetrahydrofolate reductase)
- NODAL (nodal growth differentiation factor)
- NOS1 (nitric oxide synthase 1)
- NOS2 (nitric oxide synthase 2)
- NOS3 (nitric oxide synthase 3)
- NOTO (notochord homeobox)
- NR2C2 (nuclear receptor subfamily 2 group C member 2)
- NT5E (5'-nucleotidase ecto)
- PAPPA (pappalysin 1)
- PDE5A (phosphodiesterase 5A)
- PIP (prolactin induced protein)
- PKD2 (polycystin 2, transient receptor potential cation channel)
- PLG (plasminogen)
- POLK (DNA polymerase kappa)
- POMC (proopiomelanocortin)
- PON1 (paraoxonase 1)
- PPID (peptidylprolyl isomerase D)
- PRKN (parkin RBR E3 ubiquitin protein ligase)
- PSD (pleckstrin and Sec7 domain containing)
- PTS (6-pyruvoyltetrahydropterin synthase)
- RET (ret proto-oncogene)
- RHO (rhodopsin)
- RHOA (ras homolog family member A)
- ROCK1 (Rho associated coiled-coil containing protein kinase 1)
- ROCK2 (Rho associated coiled-coil containing protein kinase 2)
- S100A10 (S100 calcium binding protein A10)
- SCD (stearoyl-CoA desaturase)
- SLC4A1 (solute carrier family 4 member 1 (Diego blood group))
- SMS (spermine synthase)
- SOD1 (superoxide dismutase 1)
- SP1 (Sp1 transcription factor)
- SPARC (secreted protein acidic and cysteine rich)
- SRI (sorcin)
- STRADA (STE20 related adaptor alpha)
- TERT (telomerase reverse transcriptase)
- TES (testin LIM domain protein)
- TF (transferrin)
- TG (thyroglobulin)
- TGFB1 (transforming growth factor beta 1)
- TGFBR3 (transforming growth factor beta receptor 3)
- TLE5 (TLE family member 5, transcriptional modulator)
- TNF (tumor necrosis factor)
- TNN (tenascin N)
- TTPA (alpha tocopherol transfer protein)
- VIP (vasoactive intestinal peptide)
- VWF (von Willebrand factor)
- ZAN (zonadhesin)
